Organism: Homo sapiens
Source: ChEA3 tissue library, endocrine glands
Content: genes co-expressed with the factor in samples of this tissue

Co-expressed genes (299):
LIFR, TFCP2L1, SNRPGP18, HIPK3, LAMA2, RP11-795J1.2, MED13L, PELI2, RP3-340B19.5, ZBTB20, RP11-95P9.1, AIG1P1, YBX1P3, RP11-208G20.3, FBXO15, FKBP5, FAT4, AP000857.2, MYO9A, KLF9, NEBL, MTND4LP9, SVEP1, BLTP1, ADAM32,
NFIB, RPL12P20, KIAA0825, RP11-384A12.1, ACACB, BIRC6, HERC1, AC005588.2, AC003989.3, ARID1B, ABCA6, HINT2P1, HOOK3, HLA-DPB2, TNRC6B, CFLAR, AC003989.4, HMGN1P12, NFIA, PTPRB, CEP68, PREX2, RPS26P21, PHKBP2, AKAP13,
SASH1, DOCK5, AC117947.1, FER, FZD4, RP11-56H7.2, MTND1P21, VPS13D, RP11-629O1.3, TIGD1, DMXL1, SYNE2, ABCA10, RAPH1, CYP51A1P3, CCNL2P1, SZT2, TACC1, RP11-124L9.2, RPL13P4, RP11-289A15.1, AC124312.1, IQCF3, MAB21L2, HERC2,
SETBP1, AC006994.1, TAS2R64P, CYP4Z2P, TNS1, RP11-712B9.6, PARM1, GLUL, DICER1, RP11-115P21.1, SOX5, UBR3, RP11-528A10.2, CDON, ZNF106, RP11-182I10.2, BMPR1AP1, PDLIM3, COX5BP3, ACOT11, RP11-129G17.2, B4GALNT2, PPP1R8P1, SHPRH, RP11-299A16.1,
UBE2CP1, ABLIM1, CLN5, ACE2, LRIG1, ZBTB44, NR3C2, RP11-1029M24.4, LCLAT1, USP34, MTND2P11, VPS13C, RABGAP1L, CCSER1, HECTD4, SCARA5, RP11-1J11.1, GAS1, RALGAPA2, TMEM245, RP3-425C14.6, HECTD1, MON2, PLA2R1, IRS1,
KLF13, TLN2, AP000925.2, GGNBP1, RREB1, KRT19P2, RP11-17E4.1, ATAD2B, IGF1, CPLANE1, ARHGAP31, ABCA9, GPRASP3P1, RP11-749H20.3, WDR7, AC069063.2, VWF, RP1-206D15.5, GUSBP9, GARIN6, AC069063.1, AC024067.1, PIK3R1, FOXO1, STARD13,
RALGAPA1, RP11-123C21.1, N4BP2L2, EPHA3, ANK2, PHB1P2, MRPL57P8, CTD-2275D10.2, RP4-620E11.4, MYCBP2, NOPCHAP1, RP11-689E3.2, TRDMT1, EIF4E2P1, ZNF471, RAB11FIP1P1, TBC1D8, RP11-792A8.3, MAGI1, AL590762.10, DDHD1, OR2AO1P, AAK1, SLA, ZNF254,
RBMS3, RP11-731D1.1, BCL2, DOCK1, PWWP3B, GALNT17, MYORG, LPGAT1, SNED1, DNAH7, ABCC9, PRH2, PCM1, FCRL5, MEGF6, RP11-677M14.6, CFAP69, SESN3, RPS27P16, AC093826.1, CTC-470E21.1, PATJ, NMNAT1P1, CAPN7, AMELX,
PTPRS, MESTP1, KMT2C, UTRN, NXNL2, RP4-809F4.1, SMAD4, PRMT3, BMPR1A, RPL21P23, RP11-709A23.2, CHD6, RP11-18M17.1, CIBAR2, SNRPGP4, FOXO3, TEX47, SNTB2, LRP1, SENP6, RP11-8L18.3, RP11-747H7.1, NBEAL1, SMAD9, TIMM9P2,
HDAC1P2, WDFY3, RP11-655B23.1, PRSS48, TCF4, TRIM2, BRWD1, POLI, OBSCN, RP11-351O1.4, ZNF772, ADGRL2, RPL17P3, GSN, SETX, RP11-629O1.4, DEPP1, SYNE3, HSPG2, RP13-36G14.3, IGSF9B, SNX13, N4BP2, EPB41L5, ANKAR,
AR, MTR, ELMO1, APOLD1, DDX10P1, FCF1P5, ARHGAP10, DENND4C, RP11-598O12.1, SPTLC3, INO80D, AL596220.1, CDK13, ERVW-1, PKHD1L1, THADA, RPS3P7, PLSCR4, RP11-98J23.1, RANBP2, ZZEF1, TRMT9B, LOC100421166, FBLN2, CCDC171,
RP11-673D15.7, PROX1, RP11-680L20.1, CFTR, ARAP2, TENM4, CD93, RP11-767L7.2, CLOCK, BMP2KL, FAM204CP, RELN, AC073850.6, MTCO1P46, RP11-277I20.2, NDUFA3P2, CLASP2, APOL4, RYR2, CTD-2339M3.1, DDX3P2, PIK3C2A, CDY4P, MRTFB

Transcription factor: ZBTB16 (zinc finger and BTB domain containing 16)
